positive regulation of granzyme B production
Gallus gallus, Gene Ontology annotations

Any process that activates or increases the frequency, rate, or extent of production of granzyme B.

Identifier: GO:0071663
Parent terms: is a positive regulation of production of molecular mediator of immune response; is a regulation of granzyme B production
Regulates: positively regulates granzyme B production
Aspect: biological process
Evidence codes: IEA electronic annotation

Genes annotated directly (1):
- PTPN22 (protein tyrosine phosphatase non-receptor type 22): involved in, IEA
